GO term: post-embryonic eye morphogenesis
Species: Sus scrofa
Database: Gene Ontology annotations
Description: The process, occurring after embryonic development, by which the anatomical structures of the eye are generated and organized. The eye is the organ of sight.
Identifier: GO:0048050
Parent terms: is a eye morphogenesis
Aspect: biological process
Evidence codes: IEA electronic annotation

Genes annotated directly (2):
- EFEMP1 (EGF containing fibulin extracellular matrix protein 1): involved in, IEA
- FBN1 (fibrillin 1): involved in, IEA
